Set: quarter
Species: Homo sapiens
Database: Harmonizome dataset GeneRIF Biological Term Annotations
Set type: biological term
Association: gene-biological term associations from literature-supported statements describing functions of genes
Measurement: association by literature curation

Genes (9):
IAPP, PGC, GJA1, GJB2, APP, GRN, ATM, TTR, TP53
